# Cp190 (Centrosomal protein 190kD) (part 2 of 3)

Organism: Drosophila melanogaster
Source: GTRD 18.06
Method: at least one ChIP-seq meta-cluster of the factor in the promoter, -1000 to +100 bp from the transcription start site

Bound genes, continued:
CG5823, CG5828, CG5835, CG5846, CG5853, CG5854, CG5861, CG5877, CG5880, CG5885, CG5886, CG5888, CG5902, CG5913, CG5916, CG5921, CG5928, CG5934, CG5937, CG5938, CG5946, CG5953, CG5958, CG5961, CG5973,
CG5984, CG5986, CG5989, CG6005, CG6006, CG6013, CG6015, CG6023, CG6028, CG6040, CG6051, CG6066, CG6073, CG6083, CG6094, CG6106, CG6126, CG6144, CG6153, CG6154, CG6163, CG6171, CG6178, CG6180, CG6191,
CG6195, CG6204, CG6230, CG6231, CG6236, CG6254, CG6271, CG6276, CG6277, CG6282, CG6287, CG6293, CG6294, CG6299, CG6310, CG6321, CG6324, CG6325, CG6329, CG6330, CG6333, CG6340, CG6345, CG6409, CG6418,
CG6420, CG6421, CG6424, CG6425, CG6426, CG6428, CG6429, CG6443, CG6454, CG6465, CG6470, CG6479, CG6495, CG6497, CG6511, CG6550, CG6565, CG6567, CG6574, CG6583, CG6592, CG6602, CG6607, CG6610, CG6621,
CG6638, CG6650, CG6654, CG6659, CG6664, CG6665, CG6674, CG6678, CG6683, CG6685, CG6686, CG6689, CG6693, CG6695, CG6700, CG6701, CG6707, CG6712, CG6724, CG6726, CG6729, CG6761, CG6766, CG6769, CG6770,
CG6785, CG6788, CG6791, CG6805, CG6813, CG6833, CG6839, CG6843, CG6845, CG6847, CG6878, CG6885, CG6891, CG6908, CG6923, CG6927, CG6928, CG6933, CG6937, CG6951, CG6959, CG6961, CG6962, CG6966, CG6983,
CG6984, CG6985, CG6999, CG7006, CG7011, CG7025, CG7029, CG7044, CG7049, CG7054, CG7059, CG7065, CG7071, CG7083, CG7099, CG7101, CG7110, CG7115, CG7120, CG7130, CG7133, CG7137, CG7139, CG7148, CG7149,
CG7156, CG7166, CG7168, CG7182, CG7191, CG7194, CG7202, CG7208, CG7215, CG7218, CG7220, CG7222, CG7227, CG7231, CG7239, CG7246, CG7248, CG7255, CG7272, CG7275, CG7289, CG7320, CG7322, CG7326, CG7328,
CG7332, CG7341, CG7367, CG7368, CG7369, CG7370, CG7376, CG7378, CG7379, CG7382, CG7384, CG7386, CG7394, CG7407, CG7408, CG7420, CG7430, CG7453, CG7457, CG7458, CG7460, CG7483, CG7484, CG7488, CG7492,
CG7506, CG7509, CG7512, CG7518, CG7519, CG7523, CG7530, CG7536, CG7542, CG7544, CG7546, CG7550, CG7556, CG7564, CG7565, CG7568, CG7582, CG7600, CG7601, CG7611, CG7627, CG7632, CG7639, CG7646, CG7650,
CG7655, CG7656, CG7668, CG7685, CG7692, CG7694, CG7695, CG7706, CG7707, CG7724, CG7728, CG7730, CG7737, CG7739, CG7741, CG7744, CG7745, CG7747, CG7755, CG7766, CG7772, CG7785, CG7789, CG7791, CG7800,
CG7824, CG7840, CG7841, CG7849, CG7857, CG7872, CG7878, CG7879, CG7881, CG7888, CG7889, CG7900, CG7903, CG7906, CG7914, CG7920, CG7943, CG7945, CG7950, CG7963, CG7966, CG7970, CG7974, CG7985, CG7987,
CG7990, CG7991, CG7997, CG8001, CG8003, CG8004, CG8010, CG8026, CG8031, CG8032, CG8034, CG8036, CG8043, CG8046, CG8060, CG8064, CG8066, CG8067, CG8079, CG8086, CG8087, CG8089, CG8093, CG8097, CG8112,
CG8128, CG8132, CG8135, CG8142, CG8149, CG8152, CG8155, CG8159, CG8173, CG8176, CG8187, CG8188, CG8191, CG8195, CG8197, CG8202, CG8204, CG8209, CG8230, CG8237, CG8243, CG8248, CG8249, CG8272, CG8281,
CG8289, CG8298, CG8300, CG8301, CG8306, CG8312, CG8314, CG8319, CG8320, CG8321, CG8323, CG8326, CG8353, CG8360, CG8366, CG8372, CG8379, CG8388, CG8389, CG8399, CG8401, CG8405, CG8414, CG8435, CG8441,
CG8460, CG8461, CG8468, CG8475, CG8478, CG8483, CG8490, CG8500, CG8507, CG8516, CG8520, CG8526, CG8531, CG8545, CG8547, CG8568, CG8569, CG8578, CG8611, CG8613, CG8617, CG8620, CG8635, CG8642, CG8661,
CG8668, CG8671, CG8673, CG8675, CG8677, CG8679, CG8726, CG8728, CG8745, CG8765, CG8768, CG8777, CG8778, CG8785, CG8788, CG8814, CG8818, CG8833, CG8834, CG8837, CG8838, CG8839, CG8841, CG8858, CG8860,
CG8861, CG8870, CG8891, CG8892, CG8908, CG8915, CG8924, CG8925, CG8927, CG8929, CG8939, CG8944, CG8950, CG8993, CG9003, CG9004, CG9008, CG9010, CG9018, CG9030, CG9044, CG9062, CG9067, CG9068, CG9084,
CG9098, CG9107, CG9114, CG9117, CG9132, CG9135, CG9147, CG9150, CG9154, CG9164, CG9166, CG9171, CG9175, CG9205, CG9213, CG9215, CG9231, CG9240, CG9257, CG9269, CG9281, CG9286, CG9288, CG9300, CG9302,
CG9304, CG9316, CG9328, CG9330, CG9331, CG9344, CG9346, CG9356, CG9372, CG9380, CG9386, CG9391, CG9393, CG9399, CG9406, CG9410, CG9416, CG9426, CG9427, CG9436, CG9449, CG9458, CG9467, CG9471, CG9485,
CG9515, CG9536, CG9547, CG9555, CG9577, CG9578, CG9581, CG9586, CG9588, CG9590, CG9592, CG9609, CG9626, CG9628, CG9630, CG9636, CG9641, CG9643, CG9646, CG9662, CG9663, CG9664, CG9667, CG9674, CG9705,
CG9706, CG9727, CG9737, CG9743, CG9752, CG9775, CG9776, CG9784, CG9795, CG9799, CG9801, CG9806, CG9825, CG9837, CG9839, CG9849, CG9853, CG9855, CG9875, CG9886, CG9890, CG9896, CG9902, CG9915, CG9917,
CG9919, CG9920, CG9921, CG9922, CG9932, CG9933, CG9945, CG9948, CG9951, CG9953, CG9961, CG9967, CG9986, CG9988, CG9992, Charon, chas, ChAT, chb, Chc, Chchd2, Chchd3, Chd1, Chd3, Chd64,
CheA56a, CheB42c, CheB93a, CheB93b, cher, CHES-1-like, Chi, chic, chico, chif, chinmo, chk, CHKov1, ChLD3, chm, Chmp1, CHMP2B, chn, CHOp24, Chpf, Chrac-14, Chrac-16, chrb, Chro, Chsy,
Cht11, Cht2, Cht8, ci, CIA30, Ciao1, CIAPIN1, cib, cic, cid, cin, cindr, Cip4, Cipc, Cirl, Cisd2, Ciz1, ck, Cka, ckd, CkIalpha, CkIIalpha, CkIIalpha-i1, CkIIalpha-i3, CkIIbeta,
ckn, Cks30A, Cks85A, cl, Clamp, Claspin, Clbn, Clc, ClC-b, ClC-c, Clic, CLIP-190, Cln3, Cln7, Clp, ClpP, ClpX, CLS, clu, Cluap1, cm, cmb, cmet, Cmpk, Cmtr1,
cn, cN-IIIB, Cnb, CNBP, cnc, Cnep1r2, cni, cnir, CNMa, cnn, cno, Cnot4, CNPYb, Cnx99A, Coa7, Coa8, Cog1, Cog4, Cog6, coil, Col4a1, cold, colt, comm3, comt,
Con, cona, Cont, conv, Coprox, Coq2, Coq4, Coq5, Coq6, Coq7, Coq9, cora, CoRest, Corin, corn, coro, corolla, cort, Cortactin, corto, cos, Cox11, Cox17, COX4, COX5A,
COX5B, COX6AL2, COX6B, COX7A, COX7AL, COX7AL2, COX7B, COX7C, COX7CL, COX8, Cp110, Cp19, Cp190, Cp7Fc, cpa, cpb, Cpes, cpo, Cpr, Cpr31A, Cpr49Aa, Cpr49Ab, Cpr49Ae, Cpr60D, Cpr62Ba,
Cpr67Fb, Cpsf100, Cpsf160, Cpsf6, Cpsf73, CPT2, cpx, CR10102, CR14117, CR14798, CR15345, CR15821, CR18166, CR18217, CR18275, CR31032, CR31700, CR31958, CR33221, CR33222, CR33318, CR33319, CR42875, CR43105, CR43142,
CR43158, CR43240, CR43275, CR43361, CR43670, CR43671, CR43727, CR44003, CR44079, CR44383, CR44839, CR45033, CR45315, CR45716, CR46232, Crag, crb, crc, CrebA, CrebB, Creld, crim, Crk, crm, CRMP,
crn, croc, crok, crol, CROT, crp, crq, Crtc, Cse1, Csk, Csl4, CSN1b, CSN3, CSN4, CSN5, CSN6, CSN7, CSN8, Csp, CstF50, CstF64, csul, csw, ct, cta,
CtBP, CTCF, Ctf4, Cth, CtIP, Ctl1, Ctl2, Ctns, ctp, Ctr1A, Ctr1B, Ctr9, ctrip, CtsB, CtsF, CtsK1, CtsL1, CtsL4, Ctu1, Ctu2, cu, Cubn2, cue, cuff, Cul1,
Cul2, Cul3, Cul4, Cul5, Cul6, cup, cutlet, cv, cv-2, cv-c, cv-d, Cwc25, cwo, cyc, CycA, CycB, CycB3, CycC, CycD, CycE, CycG, CycH, CycJ, CycT, CycY,
Cyfip, CYLD, Cyp1, Cyp12b2, Cyp311a1, Cyp313a3, Cyp313a4, Cyp317a1, Cyp318a1, cyp33, Cyp40, Cyp4ae1, Cyp4d14, Cyp4d2, Cyp4e2, Cyp4g15, Cyp6a13, Cyp6a15Psi, Cyp6a16, Cyp6a17, Cyp6a18, Cyp6a2, Cyp6a20, Cyp6a22, Cyp6a23,
Cyp6a8, Cyp6a9, Cyp6t1, Cyp6v1, Cyp9c1, Cyp9f3, cype, Cypl, cyr, CysRS, CysRS-m, cyst, cysu, Cyt-b5, Cyt-b5-r, Cyt-c-p, Cyt-c1, D, D1, D12, D19A, D19B, D2hgdh, d4, da,
DAAM, Daao1, Dab, dachs, Dad, Dad1, daed, dah, dally, dan, dao, dap, Dap160, dare, Dark, DAT, daw, Daxx, Dbct, dbe, dbo, Dbp21E2, Dbp45A, Dbp73D, Dbp80,
dbr, Dci, dco, Dcp-1, DCP1, DCP2, Dcps, Dcr-1, Dcr-2, DCTN1-p150, DCTN2-p50, DCTN3-p24, DCTN4-p62, DCTN5-p25, DCTN6-p27, DCX-EMAP, Dd, Ddrgk1, Ddx1, Deaf1, Debcl, DEF8, defl, Dek, del,
Delta, deltaCOP, Den1, DENR, Der-1, Der-2, Dera, Desat1, Det, Df31, Dfd, Dg, Dgat2, Dgk, Dgkepsilon, dgo, Dgp-1, dgrn, dgt1, dgt2, dgt3, dgt4, dgt5, dgt6, Dh31-R,
Dh44, Dh44-R2, Dhc16F, Dhc36C, Dhc64C, dhd, Dhdds, Dhfr, Dhit, DhpD, Dhpr, Dhps, Dhrs4, Dhx15, dia, Diap1, Diap2, dib, Dic1, didum, Diedel, Dif, dikar, Dim1, dimm,
Dip-B, Dip-C, DIP-epsilon, DIP-eta, DIP-theta, DIP1, DIP2, Dis3, Dis3l2, disco, disco-r, disp, DJ-1alpha, dj-1beta, dl, Dlc90F, dlg1, Dlg5, Dlic, Dlip1, Dlip2, Dlip3, Dlish, Dll, dlp,
dlt, DMAP1, dmGlut, dmpd, dmrt93B, dmt, Dmtn, Dnaaf3, DnaJ-1, DnaJ-60, DnaJ-H, DNAlig1, DNAlig4, DNaseII, dnc, dnk, dnt, Dnz1, Doa, dob, dock, dod, Dok, Dolk, dom,
dome, dop, Dop1R1, Dop1R2, DopEcR, dor, Dora, dos, Dp, Dp1, dpa, Dpck, DPCoAC, Dph1, Dph2, Dph3, Dph4, Dph5, Dpit47, Dpm1, Dpm2, Dpm3, dpp, DppIII, dpr13,
dpr14, dpr17, dpr18, dpr19, dpr2, dpr20, dpr6, dpr8, DptA, Dpy-30L1, Dr, Drak, Drat, dre4, Dredd, Dref, Drep1, Drep2, Drgx, Drice, drk, drl, drn, Droj2, Dronc,
drongo, drosha, Drp1, drpr, Drsl1, Drsl4, Drsl5, Drsl6, Dscam1, dsd, dsh, Dsor1, Dsp1, dsx, dsx-c73A, Dtd, dtn, dtr, Dtwd2, Duba, DUBAI, Duox, dup, Dup99B, Dus1,
Dus2, Dus4, dUTPase, dve, dwg, dx, Dyb, Dyrk2, Dyrk3, Dyro, Dys, Dysb, E(bx), E(Pc), e(r), E(spl)m3-HLH, E(spl)mbeta-HLH, E(var)3-9, e(y)2, e(y)2b, e(y)3, E(z), E23, E2f1, E2f2,
E5, ea, Eaf, Eaf6, eag, ear, eas, east, Eato, Eb1, ebd1, ebd2, ebi, ebo, ec, ecd, Echs1, eco, EcR, ECSIT, Ect3, Edc3, Edem1, Edem2, Edg84A,
edl, EDTP, eEF1alpha1, eEF1alpha2, eEF1beta, eEF1delta, eEF1gamma, eEF2, eEF5, eEFSec, Efa6, eff, Efr, eg, Egfr, Egfrap, egg, egh, egl, Eglp1, Eglp3, Eglp4, Egm, egr, Eh,
Ehbp1, eIF1, eIF1A, eIF2A, eIF2alpha, eIF2Balpha, eIF2Bbeta, eIF2Bdelta, eIF2Bepsilon, eIF2beta, eIF2Bgamma, eIF3a, eIF3b, eIF3c, eIF3d1, eIF3e, eIF3f1, eIF3g1, eIF3h, eIF3i, eIF3j, eIF3k, eIF3l, eIF3m, eIF4A,
eIF4E1, eIF4E6, eIF4EHP, eIF4G1, eIF4G2, eIF4H1, eIF5, eIF5B, eIF6, Eip63E, Eip74EF, Eip75B, Eip78C, Ekar, elav, elB, elg1, elgi, elm, EloA, EloB, EloC, eloF, Elp1, Elp2,
Elp3, Elp4, Elp5, Elp6, Elys, ema, emb, emc, EMC1, EMC10, EMC2A, EMC2B, EMC3, EMC4, EMC5, EMC6, EMC7, EMC8-9, emei, emp, EMRE, en, ena, enc, EndoA,
EndoB, EndoG, EndoGI, endos, ENGase, Eno, enok, Enoph, ens, Ent1, Ent2, Eo, Eogt, Epac, Epg5, Ephrin, Epp, Eps-15, epsilonCOP, Ercc1, eRF1, eRF3, ergic53, Ero1L, ERp44,
ERp60, ERR, Es2, esc, escl, esn, Esyt2, etaTry, Etfb, ETHR, Etl1, Ets21C, Ets65A, Ets96B, Ets97D, eve, Evi5, ewg, ex, exd, Exd2, Exn, Exo70, Exo84, exu,
ey, eyg, f, f-cup, fab1, fabp, Fadd, faf, Faf2, Fak, fal, FAM21, Fam92, fan, Fancd2, FANCI, Fancl, Fancm, fand, Fas1, Fas2, Fas3, FASN1, fat-spondin, Fatp1,
Fatp3, fax, FBgn0001974, FBgn0001981, FBgn0003328, FBgn0003888, FBgn0004364, FBgn0010812, FBgn0014002, FBgn0015393, FBgn0019643, FBgn0021818, FBgn0022772, FBgn0025683, FBgn0025687, FBgn0026370, FBgn0027885, FBgn0028336, FBgn0028974, FBgn0029082, FBgn0029899, FBgn0030170, FBgn0030294, FBgn0031821, FBgn0031842,
FBgn0032361, FBgn0032906, FBgn0033075, FBgn0033356, FBgn0033465, FBgn0034496, FBgn0035416, FBgn0035707, FBgn0035987, FBgn0036125, FBgn0036660, FBgn0036998, FBgn0036999, FBgn0037010, FBgn0037417, FBgn0037636, FBgn0037645, FBgn0037744, FBgn0038035, FBgn0038341, FBgn0038421, FBgn0038639, FBgn0039177, FBgn0039450, FBgn0039959,
FBgn0040237, FBgn0040813, FBgn0050456, FBgn0050497, FBgn0051235, FBgn0051713, FBgn0052226, FBgn0053199, FBgn0058178, FBgn0082953, FBgn0083984, FBgn0086031, FBgn0086047, FBgn0086080, FBgn0086082, FBgn0259195, FBgn0259234, FBgn0259700, FBgn0259704, FBgn0259705, FBgn0259979, FBgn0260388, FBgn0260441, FBgn0261014, FBgn0261353,
FBgn0261381, FBgn0262511, FBgn0263039, FBgn0263740, FBgn0263755, FBgn0264740, FBgn0264741, FBgn0264751, FBgn0264816, FBgn0265180, FBgn0265182, FBgn0265189, FBgn0265190, FBgn0265191, FBgn0265193, FBgn0265434, FBgn0265625, FBgn0265988, FBgn0266421, FBgn0266452, FBgn0266526, FBgn0267727, FBgn0267912, FBgn0284250, FBgn0285962,
fbl, Fbl6, fbp, Fbw5, Fbxl4, FBXO11, Fbxo42, Fcp1, Fcp3C, fd96Cb, Fdh, fdl, Fdx2, FeCH, Fem-1, Fen1, feo, FER, Fer1, Fer1HCH, Fer2LCH, Fer3, fest, Fgop2, fh,
Fhos, Fib, Fibp, Fic, fidipidine, Fie, Fign, Fili, Fim, fipi, Fis1, Fit1, Fit2, Fitm, fiz, Fkbp12, Fkbp14, Fkbp39, Fkbp59, fkh, fl(2)d, Flacc, Flad1, FLASH, flfl,
fliI, fln, Flo2, flr, flw, Fmo-2, Fmr1, fmt, fne, fng, Fnta, foi, fok, for, form3, FoxK, foxo, Fpgs1, Fpps, fra, fray, frc, FRG1, frj, Frl,
frma, Frq1, frtz, fru, fry, fs(1)h, fs(1)K10, fs(1)M3, fs(1)N, fs(1)Yb, Fs(2)Ket, fs(2)ltoPP43, fsd, Fsn, ftz-f1, fu, Fuca, FucT6, FucTA, FucTB, Fur1, Fur2, fus, fusl, fw,
fwd, fwe, fy, fz, fz2, fz3, fz4, fzr, fzy, g, G6P, G9a, GAA1, GABA-B-R3, Gabat, GABPI, Gad1, Gadd45, Gagr, Gale, galectin, Galk, galla-1, galla-2, Galphaf,
Galphai, Galphao, Galphaq, Galphas, Galt, gammaCOP, gammaSnap1, gammaTub23C, gammaTub37C, GAPcenA, Gapdh1, Gapdh2, GAPsec, Gapvd1, Gar1, Gart, garz, gas, Gas41, GatA, GATAd, GatB, GatC, gb, gbb,
Gbeta13F, Gbeta5, Gbeta76C, Gbp1, Gbp2, Gbs-70E, Gbs-76A, GC, GC1, GC2, GCC185, GCC88, gce, GckIII, gcl, Gclc, Gclm, Gcn2, Gcn5, Gcna, GCS1, GCS2alpha, GCS2beta, gd, Gdap1,
Gdap2, Gdh, Gdi, gdl, gdl-ORF39, Ge-1, GEFmeso, gek, gem, Gem2, Gem3, geminin, Gen, Gfat2, gfzf, Gga, Ggamma1, Ggamma30A, Ggt-1, ghi, gig, GIIIspla2, GILT1, Gint3, Gip,
Girdin, gish, Git, Gk1, Gk2, gkt, GLaz, GlcAT-I, GlcAT-P, GlcAT-S, GlcT, Gld, Gle1, glec, Glg1, Gli, GlnRS, glo, Glo1, glob1, glob3, Glos, GLS, glu, GluClalpha,
GluProRS, Glut4EF, Glyat, Glyp, GlyRS, Glys, GM130, Gmap, Gmd, Gmer, GMF, Gmppa, Gmppb, GNBP1, GNBP2, GNBP3, Gnf1, Gnmt, Gnpat, Gnptab, gnu, gny, goe, gol, Golgin104,
Golgin245, Golgin84, Golgin97, Gorab, Gos28, Got1, Got2, Gp150, Gp210, Gp93, Gpat4, Gpdh1, Gpdh3, GPHR, Gpo1, gpp, Gprk1, Gprk2, Gr28b, Gr59c, Gr61a, Gr63a, Gr64a, Gr97a, Graf,
GramD1B, Grasp65, grass, grau, grh, Grip128, Grip163, Grip71, Grip75, Grip84, Grip91, grk, Grl65a, GrlHz, grn, grnd, gro, grp, Grp170, grsm, Grx3, Grx5, Gs1, Gs1l, Gs2,
gsb, gsb-n, Gsc, GstD1, GstD11, GstD3, GstD4, GstE1, GstE10, GstE11, GstE12, GstE13, GstE14, GstE2, GstE3, GstE6, GstE7, GstE8, GstO1, GstO2, GstS1, GstT1, GstT2, GstT3, GstT4,
GstZ1, GstZ2, Gtpx, gudu, Gug, gukh, gus, gw, gwl, GXIVsPLA2, Gyc76C, Gyc88E, Gycalpha99B, Gycbeta100B, Gyf, gzl, H, H15, H2.0, Hacd1, Hacd2, Hacl, Hakai, hang, Hap40,
Hasp, Haspin, Hat1, hay, HBS1, hbt, Hcf, Hcs, hd, HDAC1, HDAC3, HDAC4, HDAC6, hdm, HEATR2, hebe, hec, heca, Hecw, heix, Hel25E, Hel89B, Helz, Hem, HemK1,
HemK2, hemo, Hen1, hep, heph, her, HERC2, Herc4, Herp, Hers, Hex-A, Hexim, Hexo2, hfp, hfw, Hgsnat, HGTX, Hibch, hid, Hil, Hinfp, HINT1, HIP, HIP-R, Hip1,
Hip14, HipHop, Hipk, HIPP1, Hira, His2Av, His3.3A, His3.3B, His3:CG31613, His4:CG31611, His4r, HisCl1, HisRS, HisT, hiw, Hk, HLH4C, hlk, Hmbs, Hmgcl, Hmgcr, HmgD, Hmgs, HmgZ, Hml,
Hmr, Hmt-1, Hmt4-20, Hmu, Hnf4, hng1, hng2, HnRNP-K, Ho, hob, hog, hoka, homer, hook, hop, Hou, how, HP1b, HP1c, HP1D3csd, HP4, HP5, HP6, Hpf1, Hph,
hpo, hppy, Hpr1, hpRNA:CR18854, hpRNA:CR33940, HPS1, HPS4, Hr38, Hr39, Hr51, Hr78, Hr96, Hrb27C, Hrb87F, Hrb98DE, Hrd3, hrg, hrm, Hrs, hry, Hs2st, Hs6st, Hsc20, Hsc70-3, Hsc70-4,
Hsc70-5, Hsdl2, Hsepi, Hsf, Hsl, Hsp110, Hsp22, Hsp23, Hsp26, Hsp60A, Hsp67Bc, Hsp68, Hsp70Ba, Hsp83, HSPBAP1, HSPC300, hth, htk, htl, HtrA2, hts, htt, Hus1-like, HUWE1, hwt,
Hyccin, hyd, Hydr1, Hydr2, Hyls1, hyx, hzg, I-2, Ibf1, Ibf2, IBIN, ICA69, Ice1, Ice2, icln, Icmt, ics, ida, idc, Ide, Idgf2, Idgf3, Idgf5, Idgf6, Idh,
Idh3a, Idh3b, Idh3g, Idi, Ids, if, ifc, Ifrd1, IFT20, IFT43, IFT52, IFT57, Ih, ihog, IKKbeta, IKKepsilon, IleRS, IleRS-m, Ilk, Ilp5, Ilp8, IM18, imd, Iml1, Imp,
Impbeta11, ImpE3, ImpL2, inaE, inaF-C, inaF-D, inc, Incenp, indra, Indy, Ing3, Ing5, Ino80, Inos, INPP5E, InR, IntS1, IntS10, IntS11, IntS12, IntS14, IntS2, IntS4, IntS6, IntS8,
inv, Invadolysin, Inx2, Inx5, Ip259, IP3K1, IP3K2, Ip6k, IPIP, Ipk1, Ipk2, iPLA2-VIA, Ipo9, Ipp, Ir11a, Ir40a, Ir48c, Ir56e, Ir60b, Ir60e, Ir76a, Irbp, Irbp18, Irc, Ire1,
Irk1, Irk3, Irp-1A, Irp-1B, IRSp53, Iru, IscU, Isha, Ist1, Iswi, ItgaPS5, Itgbn, ITP, Itpr, jagn, janA, janB, jar, Jarid2, Jasper, jb, jdp, jet, Jhbp4, Jheh1,
Jheh2, JhI-21, JhI-26, jigr1, JIL-1, jim, jing, JMJD4, JMJD5, JMJD6, JMJD7, Jon25Bi, Jon44E, Jon65Ai, Jon65Aii, Jon74E, Josd, jp, Jra, JTBR, jub, jumu, Jupiter, jvl, Jwa,
KaiR1D, Kank, Kap-alpha1, Kap-alpha3, Kap3, kappaTry, Karybeta3, kat-60L1, Kat60, kat80, kay, Kaz, kcc, Kcmf1, KdelR, Kdm2, Kdm3, Kdm4B, Kdm5, kdn, Kdsr, Keap1, Kebab, kek1, kek4,
kek5, kek6, kel, ken, kermit, key, Khc, Khc-73, kibra, Kif3C, kin17, kipf, kirre, kis, klar, Klc, KLHL18, Klp10A, Klp31E, Klp3A, Klp64D, Klp67A, Klp68D, Klp98A, klu,
Kmn1, Kmn2, kmr, kn, ko, koi, Kots, KP78a, KP78b, Kpc1, Kpc2, Kr-h1, Kr-h2, kra, kraken, kri, krimp, Krn, KrT95D, krz, ksh, ksr, kst, Ktl, kto,
Ku80, Kua, kud, kug, kuk, Kul, kune, kuz, Kyat, kz, l(1)10Bb, l(1)G0004, l(1)G0020, l(1)G0196, l(1)G0289, l(1)G0320, l(1)G0469, l(2)05287, l(2)05714, l(2)09851, l(2)10685, l(2)34Fd, l(2)37Bb, l(2)dtl, l(2)efl,
l(2)gd1, l(2)gl, l(2)k01209, l(2)k05819, l(2)k09022, l(2)k09848, l(2)k09913, l(2)k10201, l(2)k14505, l(2)SH0834, l(3)04053, l(3)05822, l(3)07882, l(3)72Dn, l(3)72Dp, l(3)73Ah, l(3)76BDm, l(3)87Df, l(3)L1231, l(3)mbn, l(3)mbt, l(3)neo43, l(3)psg2, L2HGDH, La,
lab, Lac, lace, Lam, lama, Lamp1, Lamtor1, Lamtor2, Lamtor4, Lamtor5, LanA, LanB1, LanB2, lap, Lap1, Lar, lark, larp, Larp4B, Larp7, Las, Lasp, lawc, lbe, lbk,
lbm, LBR, Lcp2, Lcp3, Lcp9, Ldaf1, ldbr, ldd, Ldh, lds, Leash, lectin-22C, lectin-24Db, lectin-28C, lectin-33A, lectin-37Db, Lectin-galC1, Lerp, Letm1, LeuRS, LeuRS-m, levy, lft, lgs, Lhr,
lic, lig, lili, lilli, Lim1, Lim3, LIMK1, lin, lin-28, lin-52, Lint-1, Lint-O, Lip3, Liprin-alpha, Liprin-beta, Liprin-gamma, Lipt1, Lipt2, Lis-1, Lk6, Lkb1, lmgA, lmgB, Lmpt, lncRNA:CR15061,
lncRNA:CR30055, lncRNA:CR31044, lncRNA:CR31840, lncRNA:CR32027, lncRNA:CR32218, lncRNA:CR32368, lncRNA:CR32553, lncRNA:CR32582, lncRNA:CR33963, lncRNA:CR34024, lncRNA:CR34044, lncRNA:CR34335, lncRNA:CR40172, lncRNA:CR40465, lncRNA:CR42549, lncRNA:CR42646, lncRNA:CR42657, lncRNA:CR42719, lncRNA:CR42746, lncRNA:CR42794, lncRNA:CR42836, lncRNA:CR42858, lncRNA:CR42861, lncRNA:CR42862, lncRNA:CR43053,
lncRNA:CR43126, lncRNA:CR43130, lncRNA:CR43144, lncRNA:CR43148, lncRNA:CR43242, lncRNA:CR43260, lncRNA:CR43280, lncRNA:CR43358, lncRNA:CR43363, lncRNA:CR43422, lncRNA:CR43423, lncRNA:CR43431, lncRNA:CR43437, lncRNA:CR43459, lncRNA:CR43493, lncRNA:CR43496, lncRNA:CR43498, lncRNA:CR43604, lncRNA:CR43606, lncRNA:CR43608, lncRNA:CR43611, lncRNA:CR43620, lncRNA:CR43626, lncRNA:CR43644, lncRNA:CR43650,
lncRNA:CR43651, lncRNA:CR43654, lncRNA:CR43656, lncRNA:CR43685, lncRNA:CR43686, lncRNA:CR43718, lncRNA:CR43753, lncRNA:CR43765, lncRNA:CR43808, lncRNA:CR43817, lncRNA:CR43830, lncRNA:CR43832, lncRNA:CR43835, lncRNA:CR43837, lncRNA:CR43857, lncRNA:CR43870, lncRNA:CR43881, lncRNA:CR43892, lncRNA:CR43900, lncRNA:CR43907, lncRNA:CR43911, lncRNA:CR43918, lncRNA:CR43928, lncRNA:CR43945, lncRNA:CR43958,
lncRNA:CR43967, lncRNA:CR43983, lncRNA:CR43985, lncRNA:CR43988, lncRNA:CR43989, lncRNA:CR43995, lncRNA:CR44032, lncRNA:CR44051, lncRNA:CR44056, lncRNA:CR44068, lncRNA:CR44078, lncRNA:CR44092, lncRNA:CR44103, lncRNA:CR44127, lncRNA:CR44133, lncRNA:CR44143, lncRNA:CR44145, lncRNA:CR44146, lncRNA:CR44172, lncRNA:CR44180, lncRNA:CR44206, lncRNA:CR44208, lncRNA:CR44209, lncRNA:CR44218, lncRNA:CR44219,
lncRNA:CR44256, lncRNA:CR44258, lncRNA:CR44274, lncRNA:CR44276, lncRNA:CR44279, lncRNA:CR44284, lncRNA:CR44285, lncRNA:CR44292, lncRNA:CR44294, lncRNA:CR44299, lncRNA:CR44302, lncRNA:CR44312, lncRNA:CR44315, lncRNA:CR44316, lncRNA:CR44318, lncRNA:CR44331, lncRNA:CR44339, lncRNA:CR44361, lncRNA:CR44366, lncRNA:CR44369, lncRNA:CR44387, lncRNA:CR44392, lncRNA:CR44407, lncRNA:CR44410, lncRNA:CR44414,
lncRNA:CR44415, lncRNA:CR44417, lncRNA:CR44440, lncRNA:CR44441, lncRNA:CR44448, lncRNA:CR44458, lncRNA:CR44463, lncRNA:CR44470, lncRNA:CR44489, lncRNA:CR44499, lncRNA:CR44503, lncRNA:CR44506, lncRNA:CR44507, lncRNA:CR44508, lncRNA:CR44517, lncRNA:CR44518, lncRNA:CR44522, lncRNA:CR44526, lncRNA:CR44528, lncRNA:CR44530, lncRNA:CR44536, lncRNA:CR44539, lncRNA:CR44545, lncRNA:CR44551, lncRNA:CR44556,
lncRNA:CR44589, lncRNA:CR44593, lncRNA:CR44639, lncRNA:CR44654, lncRNA:CR44655, lncRNA:CR44662, lncRNA:CR44679, lncRNA:CR44702, lncRNA:CR44712, lncRNA:CR44713, lncRNA:CR44714, lncRNA:CR44715, lncRNA:CR44717, lncRNA:CR44726, lncRNA:CR44727, lncRNA:CR44728, lncRNA:CR44740, lncRNA:CR44741, lncRNA:CR44748, lncRNA:CR44749, lncRNA:CR44754, lncRNA:CR44758, lncRNA:CR44759, lncRNA:CR44762, lncRNA:CR44763,
lncRNA:CR44780, lncRNA:CR44782, lncRNA:CR44784, lncRNA:CR44794, lncRNA:CR44795, lncRNA:CR44805, lncRNA:CR44809, lncRNA:CR44813, lncRNA:CR44814, lncRNA:CR44825, lncRNA:CR44826, lncRNA:CR44831, lncRNA:CR44833, lncRNA:CR44842, lncRNA:CR44845, lncRNA:CR44865, lncRNA:CR44867, lncRNA:CR44868, lncRNA:CR44871, lncRNA:CR44889, lncRNA:CR44895, lncRNA:CR44904, lncRNA:CR44933, lncRNA:CR44938, lncRNA:CR44939,
lncRNA:CR44945, lncRNA:CR44966, lncRNA:CR44974, lncRNA:CR44985, lncRNA:CR44986, lncRNA:CR44994, lncRNA:CR44999, lncRNA:CR45005, lncRNA:CR45006, lncRNA:CR45018, lncRNA:CR45031, lncRNA:CR45035, lncRNA:CR45039, lncRNA:CR45047, lncRNA:CR45054, lncRNA:CR45082, lncRNA:CR45120, lncRNA:CR45165, lncRNA:CR45168, lncRNA:CR45178, lncRNA:CR45181, lncRNA:CR45183, lncRNA:CR45187, lncRNA:CR45201, lncRNA:CR45212,
lncRNA:CR45215, lncRNA:CR45216, lncRNA:CR45217, lncRNA:CR45221, lncRNA:CR45223, lncRNA:CR45251, lncRNA:CR45254, lncRNA:CR45255, lncRNA:CR45267, lncRNA:CR45269, lncRNA:CR45277, lncRNA:CR45284, lncRNA:CR45297, lncRNA:CR45298, lncRNA:CR45318, lncRNA:CR45321, lncRNA:CR45331, lncRNA:CR45339, lncRNA:CR45340, lncRNA:CR45352, lncRNA:CR45354, lncRNA:CR45359, lncRNA:CR45363, lncRNA:CR45364, lncRNA:CR45381,
lncRNA:CR45392, lncRNA:CR45400, lncRNA:CR45421, lncRNA:CR45422, lncRNA:CR45430, lncRNA:CR45431, lncRNA:CR45433, lncRNA:CR45434, lncRNA:CR45438, lncRNA:CR45444, lncRNA:CR45446, lncRNA:CR45463, lncRNA:CR45465, lncRNA:CR45471, lncRNA:CR45472, lncRNA:CR45473, lncRNA:CR45474, lncRNA:CR45475, lncRNA:CR45478, lncRNA:CR45509, lncRNA:CR45516, lncRNA:CR45517, lncRNA:CR45530, lncRNA:CR45531, lncRNA:CR45540,
lncRNA:CR45542, lncRNA:CR45543, lncRNA:CR45552, lncRNA:CR45557, lncRNA:CR45559, lncRNA:CR45568, lncRNA:CR45571, lncRNA:CR45583, lncRNA:CR45618, lncRNA:CR45624, lncRNA:CR45627, lncRNA:CR45632, lncRNA:CR45637, lncRNA:CR45638, lncRNA:CR45639, lncRNA:CR45643, lncRNA:CR45649, lncRNA:CR45650, lncRNA:CR45660, lncRNA:CR45661, lncRNA:CR45668, lncRNA:CR45670, lncRNA:CR45678, lncRNA:CR45681, lncRNA:CR45684,
lncRNA:CR45699, lncRNA:CR45717, lncRNA:CR45719, lncRNA:CR45790, lncRNA:CR45791, lncRNA:CR45803, lncRNA:CR45805, lncRNA:CR45820, lncRNA:CR45826, lncRNA:CR45937, lncRNA:CR45939, lncRNA:CR45962, lncRNA:CR45965, lncRNA:CR45973, lncRNA:CR45991, lncRNA:CR45997, lncRNA:CR46006, lncRNA:CR46008, lncRNA:CR46009, lncRNA:CR46022, lncRNA:CR46036, lncRNA:CR46064, lncRNA:CR46073, lncRNA:CR46085, lncRNA:CR46086,
lncRNA:CR46094, lncRNA:CR46103, lncRNA:CR46119, lncRNA:CR46148, lncRNA:CR46198, lncRNA:CR46204, lncRNA:CR46206, lncRNA:CR46212, lncRNA:CR46229, lncRNA:CR46243, lncRNA:CR46252, lncRNA:CR46257, lncRNA:CR46258, lncRNA:CR46265, lncRNA:CR46268, lncRNA:CR46336, lncRNA:Hsromega, lncRNA:iab8, lncRNA:marge, lncRNA:roX1, lncRNA:roX2, lncRNA:yar, Lnk, Lnpk, loaf,
lobo, loco, loj, lok, lola, lolal, Lon, loqs, lost, lov, LPCAT, Lpin, LpR1, LpR2, Lpt, lqf, lqfR, Lrch, LRP1, Lrp4, Lrpprc2, LRR, Lrr47, Lrrk, Lsd-1,
Lsd-2, LSm1, Lsm10, Lsm11, Lsm12a, LSm3, LSm7, lsn, Lsp1alpha, Lst8, lt, Ltn1, LTV1, luna, lush, lute, lva, lwr, LysB, LysRS, LysS, Lztr1, m-cup, M1BP, M6,
mab-21, maca, mAcon1, Mad, Mad1, mad2, Madm, maf-S, Maf1, MAGE, Magi, mago, MagR, magu, mahe, mahj, Mal-B2, mam, mamo, MAN1, Manf, Map205, Map60, MAPk-Ak2, Mapmodulin,
Marc, Marcal1, Marf, Marf1, mars, mask, Mat1, Mat89Ba, mats, Mau2, mav, Max, mbc, MBD-like, MBD-R2, mbf1, mbl, mbo, Mbs, mbt, Mcad, Mccc1, Mccc2, Mcm10, Mcm2,
Mcm3, Mcm5, Mcm6, Mcm7, Mco4, MCPH1, Mcr, Mct1, Mctp, MCTS1, MCU, Mdh1, Mdh2, mdlc, mdu, mdy, me31B, Mec2, Med, MED1, MED10, MED11, MED14, MED15, MED16,
MED17, MED18, MED19, MED20, MED21, MED22, MED23, MED24, MED25, MED26, MED27, MED28, MED30, MED31, MED4, MED6, MED7, MED8, MED9, Mef2, mEFG1, mEFTs, mEFTu1, Megf8, mei-217,
mei-218, mei-38, mei-41, mei-9, mei-P22, mei-P26, mei-S332, mei-W68, Meics, meigo, Mekk1, melt, Meltrin, Membrin, Men, Men-b, MEP-1, Mer, Mes2, Mesh1, MESK2, meso18E, MESR3, MESR4, MESR6,
Met, MetRS-m, Mettl14, Mettl2, Mettl3, Mettl4, Mettl5, mew, Mfap1, mfas, Mfe2, mfr, mfrn, MFS10, MFS14, MFS15, MFS16, MFS17, MFS18, MFS3, Mgat1, Mgat2, Mgat3, Mgat4a, mge,
mgl, mgr, Mgstl, Mgtor, mh, Mhcl, mi, Mi-2, mia, mib1, mib2, Mic26-27, Mical, MICAL-like, MICU1, MICU3, mIF2, mIF3, Miga, milt, mim, Mink, mino, mio, Mip,
mip120, mip130, mip40, miple2, Mipp2, mir-1001, mir-1006, mir-1008, mir-11182, mir-14, mir-210, mir-2496, mir-2501, mir-279, mir-280, mir-282, mir-2a-1, mir-2a-2, mir-2b-2, mir-303, mir-308, mir-317, mir-318, mir-34, mir-3641,
mir-3643, mir-3645, mir-4910, mir-4911, mir-4912, mir-4918, mir-4919, mir-4942, mir-4949, mir-4955, mir-4957, mir-4962, mir-4968, mir-4969, mir-4974, mir-4975, mir-4978, mir-4980, mir-4981, mir-4985, mir-8, mir-92b, mir-9370, mir-9374, mir-9377
